HUPT4
Homo sapiens, Harmonizome dataset DepMap CRISPR Gene Dependency

Link: https://depmap.org/portal/cell_line/ACH-000213
Set type: cell line
Association: gene-cell line associations by sensitivity of cell line to gene knockdown
Measurement: relative cell proliferation

Genes (1499):
SLC24A2, IFNK, C9orf72, EQTN, ADAM18, NEIL2, BLK, ZMAT4, TRMT9B, CTSB, CNTLN, SLC35G5, ACER2, PLPP5, SULT1C4, TCEAL8, TOMM34, BNC2, GATA4, DDX60, SNAP91, ARHGAP15, CCDC149, HGD, ADAM2,
LETM2, S100G, LRRC31, LINGO2, ARHGDIB, PLAT, FBXW10, KRTAP10-10, ADAMTS6, TMEM45B, TTC3, RWDD2A, TACC1, EYS, ZNF112, ADAM32, DENND4C, MYNN, ENTPD6, PPM1L, CD4, HTRA4, CAMK2D, MLLT3, RNF157,
EPHA3, TAF15, CAMK1, TOM1L2, RERGL, BEX2, ANK1, TNFRSF13B, AIM2, PPFIBP1, IFNAR2, TEX9, ALS2, KDM1B, COL3A1, IDO1, TEX261, ZNF544, DCPH1, ACSM6, INSL4, TCIM, ARMC2, TMEM131, MOB3B,
NKX6-3, RASD1, ZNF429, PPP1R17, CD3G, SPRY2, WASF3, POLR3G, TNFRSF19, FABP4, RAP2C, PATJ, CSNK1G3, MAGEB17, FAM167A, ASTE1, SMIM14, PEX11G, TTPA, SSUH2, SNX13, TOMM7, EXD3, GPRC5B, SLC25A44,
WDR19, CD109, MTMR9, ABHD4, CNTF, ZFP64, ZNF677, FOXP3, MAPKAPK3, PDIA5, ACVR2A, RNF141, PP2D1, LPIN1, GBP3, EFEMP1, NEFM, ZNF224, DNAI4, FOCAD, BTN3A1, UNC5D, PDCD1LG2, DRC12, DFFA,
ANXA3, OSBPL2, RECQL5, AKAIN1, ROBO1, BTBD2, CDHR5, TMEM50A, RNASE9, CLIC1, SLC16A12, ZNF701, KLHL5, CYSTM1, IL33R, DTNB, ADGRF1, ACKR2, CERS6, MANEA, ZNF804A, CFAP92, DEFB110, AK5, S100A6,
PLEKHG1, ZNF770, MMP16, TMEM256, MPZL3, ZBTB26, TIMM17B, BEX1, LHFPL7, BIRC3, ACSS3, FCGR3A, ZNF813, ADHFE1, TMEM179B, AP3M2, FBXL16, SELL, PROM1, KLRC1, SLC75A1, IFT80, SLC15A2, S1PR2, ACTG2,
SPESP1, SNX7, B3GNT8, ABI2, RNF125, NMNAT3, KCTD14, RNF138, FZD5, RAB29, TMEM25, EEF1A2, CBR1, FAM169A, ESD, CDC42BPA, H2AP, DTX3L, STK31, OSBPL10, ZNF35, MPDZ, GPR156, ARRDC5, MARVELD2,
NTS, THAP6, CCSER1, NKAIN4, LRRTM4, BCKDK, OLFML2B, NAPEPLD, RFX8, ZG16B, DTX4, NCS1, IL31RA, ZDHHC21, IL10, VDAC3, ABI1, LEAP2, CERS5, SLC5A4, LCNL1, ZNF302, MOB1B, GRK4, PIGR,
ANXA4, OCSTAMP, GDF5, RFLNA, ANKS4B, LMCD1, SCGB2B2, SYNPR, IL1A, FBXL22, XAGE5, TAF9B, WEE2, SYNDIG1L, DEGS1, EPHX1, ZNF729, NSD3, ERP27, PABIR2, CBR4, BBS5, NHSL3, RNF149, CCDC42,
HEPHL1, LBX2, TRIM55, HOMER1, DKKL1, TCEAL3, TMEM74, TIMP4, FGD4, NCAM2, IMMP1L, CYGB, VWA7, TP53INP1, ACTBL2, SENP7, HNRNPH2, SLC39A11, GCA, SLC66A1, CTSH, KLF3, SP6, IGSF10, RABL2B,
MME, LRCH1, KRT75, NDUFS4, HAPLN1, SERPINA12, COL5A3, ANGPTL8, LYRM7, PPP3CB, CCDC68, F11, IL5, RNF24, ZNF728, CUZD1, GPRC5A, HMGN4, KDF1, GPR12, AKAP11, BPNT2, HPRT1, ZNF846, SYCE3,
CBLB, TMEM52B, TEX46, C12orf60, UGT2A3, ZNF682, G3BP2, NHLRC4, METTL6, NAT1, PCDH15, CST5, MT4, PACC1, DCLRE1A, FAM187B, NFAM1, HIGD1A, EPS8, IFNAR1, OSBPL1A, ADAM10, ZCCHC12, C15orf61, C6orf89,
JMJD7, MYOT, RNF114, MLLT6, CDK16, TMBIM4, FAM163A, ZSCAN31, NAP1L1, SLC12A7, MORN2, SYNDIG1, DLC1, RLN2, TAPBP, MYO3B, AP1M2, LSAMP, MAVS, ATP5MC3, CEP290, ARK2N, SESN3, DAPP1, SLC71A1,
DCAF16, POMGNT2, CFAP141, APOBR, S100A5, TTC39A, MAP3K2, IFT38, PPIL3, KITLG, SLC39A3, PLEKHA7, GSTM5, DYTN, NTAQ1, SCAMP4, CAV3, DRAM1, LIPA, FILIP1L, MSANTD3, GZMA, KAT6A, PDLIM1, ZNF823,
FAM177B, ERMAP, JPT1, SLC2A12, EMSY, GPR148, PPM1M, RBPJL, DNPEP, CCDC134, ZMYM5, CD300C, MIA3, SMCR8, SLC25A16, FBXL20, SLC12A1, ZNF250, TMEM141, ITPRIPL2, KCNK1, SLTM, CC2D2A, APPL2, CRHBP,
MMRN1, CXCL11, ANO8, FOXP1, NAXE, ACSF3, TMEM217, RTP4, RCN1, MCCC2, CIMAP1A, TSHZ1, CSTL1, LIX1, NIPA1, STAC, LIPH, CFAP184, LYPD5, NMU, ZNF138, ARHGEF19, DNAJB9, BCL7A, KYNU,
CCDC80, CAB39L, MGAT5B, PHTF2, CDC20B, TMED8, LRGUK, NCOR1, GIP, RAB32, CPNE1, FSBP, EPS8L2, PLA2G12A, SDS, ILDR1, LMOD2, OGFRL1, PCLO, JSRP1, C1orf87, LRRC34, CRISP1, ANAPC7, MICU3,
SAV1, OTUD7B, TRAF7, ST3GAL6, ZNF382, RAB39B, DNAJB4, GCNT1, IL17RE, LTAP1, MTFR2, NXPE1, PTCD2, ABCD3, DEPDC1B, TMEM150A, CNKSR3, SERPINA7, AKNAD1, OSBPL7, PLK2, LY96, CHCHD6, ARB2A, EMP3,
S100A1, SPATA13, INHBA, SYT1, CCDC7, NNT, ACSM3, CD1B, EIF4E3, GJB2, KIAA0232, BKGD, RAB20, COQ10B, CBLC, AKAP12, NXF3, ZNRF4, CSNK1D, SCP2, SERPINI1, MYEF2, CATSPER4, TMEM123, GAB2,
GPR75, CISD2, RAB38, SRPK2, ALDH6A1, ADAMTS4, AXL, PARP9, PKIG, NCBP3, QPRT, TMF1, JRKL, SUOX, ENTREP3, CLDND1, ACACB, DTD2, TMEM234, GID4, PCDHA10, TMPRSS11E, WFDC13, CAPG, NFIA,
TMEM120B, SLC4A8, DHRS2, SLC10A5, AGPAT3, ZNF227, ARL4A, TRIM16, EXOG, PDIA6, LURAP1L, FCRL6, PHYHIPL, SAMD7, SEPTIN4, MKRN2OS, GDF9, PHKA1, SYNC, ASB13, KCTD3, NT5DC1, GNG10, TATDN1, ERLN,
SIN3B, E2F8, CCNI, ZP3, SLC35D4, MMP28, ENDOU, ARPC1B, RBM43, NPHP3, ABHD5, GBP5, MAP7, ZKSCAN8, RIMKLB, TAS2R9, DPH7, CHRNA6, HDAC6, CRLF3, GASK1A, BOLA1, ERBIN, ZNF804B, KCNH4,
B4GALNT4, THRSP, SCAMP5, GATA6, NMBR, ACTC1, LRRFIP2, PCDHB5, TRAP1, USP54, REG1A, BRWD1, GMIP, MYO15A, RBM41, DOK1, EML3, CBL, MAP1LC3A, GBP2, TSPAN11, PLEKHA5, GPX3, STRADA, RFNG,
DRD5, CD58, PACS1, SENP5, P4HA2, SMIM12, SPX, SPINT2, MOCS2, FERMT3, ANKRD12, GAPT, PXMP4, BACE1, RNF146, GMFB, ADGRE1, TUBB4A, LCA5L, CCDC60, BTG3, TRPC5, ALOX12, NTN4, SIX2,
PPP2R5C, ENKUR, TTC36, SLC22A15, FDFT1, C1orf185, PIGL, VCAN, STK38, PPP1R3A, CIMAP1C, SIGLECL1, C7, FCN3, PLIN2, PHETA2, TAS2R41, RAB13, IFIH1, SNX17, TMPRSS2, C1orf162, LAMA5, RFX2, KRTAP19-4,
MBOAT2, ZC4H2, RPGRIP1, CIMIP2A, TAS2R31, FREM1, CMPK2, LRRC36, SLC35H1, PSIP1, GNPNAT1, PALS2, SPTLC2, FCGR2A, C8orf34, PBDC1, TM4SF18, STARD5, GXYLT2, MAGEA12, ARHGAP25, GPALPP1, RTCA, TMEM210, ZFP91,
EHD2, DRG2, TMPRSS3, SCN2B, MACO1, HSPBAP1, SLC41A2, GBGT1, HMGB2, PLD6, ATXN7, LRATD2, TLE2, GNAT3, CABCOCO1, NOX3, ACYP2, TSACC, PPP2R3A, BMAL2, NECTIN1, ASAH1, PGM2, DDB2, HNRNPLL,
MINDY4, CDC42BPG, HOXB2, PLAG1, DVL1, NGB, CER1, CCNT2, EPHX4, KIAA0319L, ENDOD1, MACROH2A1, LRRC1, ORMDL2, RALBP1, UGT1A5, BCL2L12, POU5F2, STXBP2, PSPH, MORN3, CPLANE1, MOSPD2, BOD1L1, TES,
RHO, MTCP1, EID3, APOF, STK32A, PUS7L, FGF1, HDHD2, APOBEC3H, PARP15, EDIL3, PYY, ABHD3, SIGLEC10, SPRING1, OMG, AP3M1, METTL15, FAIM, SCN11A, MGARP, PRPSAP2, LOC105375355, F2RL1, ARL5B,
JADE2, OSBPL9, TTC7A, TEX26, C17orf78, PPP2R5E, SLC22A23, FAM222A, POPDC3, ARRDC1, AGR2, HMSD, TARBP2, DDIAS, CFAP276, GSTO1, GABARAP, NYNRIN, TMPRSS11B, CDK17, GZMH, PFN2, ST3GAL1, KRTAP9-6, FUT3,
TXNDC12, CXXC4, DOCK10, S100A14, CFAP299, PDGFRL, SCARA3, PCCB, BORCS5, RIPK4, CST1, CCDC81, MAGEB5, OXCT1, CPLX3, RAF1, DDR1, WDR45, ABI3, C3orf52, FHDC1, IL19, FKBP14, CCNG1, UBAC1,
TMEM31, EMB, SRC, SLC9A7, TSPYL6, NME1, LYSMD1, CORO1A, MIF4GD, MTF2, AK3, CDK5RAP1, RAB5A, MR1, ALKAL1, VSNL1, ID2, MPP7, C6orf47, MC4R, NDFIP2, TBC1D10B, SAFB2, XKR6, AK1,
PGM1, FAM185A, ZFP1, PKN3, TP53I13, PIGU, SELENOW, TOMM20L, WLS, SLC9B2, RGN, KLC4, DIPK1B, FANCD2, AGO3, CAST, KRT6B, TBC1D2, PGK2, METTL18, CLDN20, DEFB129, PPP4R3A, OCLN, WFDC9,
PRKAB2, MUC20, IL36R, B3GALNT1, RIOX2, ITLN1, INSL5, BROX, PRRT3, DPY19L4, CKMT2, MX2, NPM2, ALCAM, TM2D2, CCDC172, CTTNBP2, CSF3, WNK3, LTBP3, THRA, AVPR2, BDNF, ELMOD3, SMCO2,
EOGT, NUSAP1, LNP1, DACH2, SESN1, RNF2, CD151, OTOP2, TULP3, MLN, DOP1A, ST18, CD27, TMEM170A, RNF224, FAM170A, TTR, ARHGEF37, CRB3, MTCH2, SFRP1, IL17RC, VWDE, BEX3, C9orf152,
MLEC, LRIT2, PTGFR, EPS15L1, INSRR, ONECUT3, CRLF1, FTMT, STIMATE, IDH1, GNRH2, IRAG2, SCN8A, SLC18B1, CPEB1, OSBPL3, PSORS1C1, OTC, SYNPO2, P2RY14, ZBED2, DYNC2I2, LIM2, C5orf15, GNG12,
NCOR2, BFAR, TMEM175, SP100, SPATA32, SLC4A10, ADH6, RUNDC3B, GALNT9, H3-4, HEG1, LRP5, MDGA1, FAM117A, SYT16, TMEM230, LPA, GALNTL6, ZNF479, MCAM, CHRM2, GPRIN3, CHAC2, NUCB2, THUMPD3,
TBC1D10A, HEBP2, PACSIN3, USP21, RBM26, CLDN16, NPHP1, DNAAF19, SHISA5, SMURF2, STMND1, PGCKA1, EGF, NKIRAS1, TAF9, DOT1L, WNT10A, ZNF266, PARD6B, LYPD6, JMJD1C, DEFB128, PTPRO, MYZAP, CDK19,
ZNF177, SMIM22, SUPT20H, CPNE3, MYOZ1, FAM168A, PRR4, TRPV2, KDM3A, TIMP2, GPR39, MASP2, CREG2, RNF170, MAP3K9, EML2, EZR, SLC7A7, DEFB112, OTUB1, TRIM54, GMCL1, FBLN5, ASPG, TNIP2,
FBXO4, NEK8, LAYN, CCDC87, BTG1, TRMT44, SLC25A23, CLCA1, SPHK1, BCL6B, STBD1, PCDHA3, RNF182, PPP1R13B, FAM81A, HHIPL1, TPCN2, BLVRB, ATP1A2, CCDC179, CPO, ADCYAP1R1, ATF7, DENND2C, KCNK7,
LY6G6C, SLC4A4, MALL, ZNF91, TASL, PLA2R1, CA10, BIRC2, SH3BP1, CXCR3, TMEM70, ACSL1, GPM6B, RIGI, COL24A1, DENND2D, NOD1, CASP10, BRPF1, AIG1, ZNF581, TET1, GGNBP2, LRRC59, FAM171A2,
DNAJB14, PALM3, SMARCD2, MOV10, ZNF366, ADH5, GNS, OGN, GNG3, CES2, CUL7, SULF2, RFPL2, UTS2, CALB2, CBS, SNX11, QPCT, DQX1, ZNF398, SNX29, STK11, GHRL, MAP1A, TSSK4,
USP44, IL36RN, SELENOT, MPRIP, RAP1GAP2, RPS27L, IL17A, EID2B, ZNF727, SERPING1, GPR4, AHNAK, MAOB, CCDC28B, TP53I3, RFWD3, SLC20A1, LTA, LRRC39, HBEGF, ZBTB41, RBM24, ZNF212, PRR15, CFAP68,
METTL25, UCP2, DBI, RGS6, MYBPHL, ALKBH8, THNSL2, NPPA, SNX10, C6, C19orf12, ALDH3A1, LRRC56, CD37, NPR1, CIMIP2C, C10orf88, MGAT5, RAP1A, ECHDC3, GABPB2, EDF1, KCNK5, CMTM5, SLC6A17,
TRIM45, SORBS1, ZSWIM1, FBXO43, IRF6, KRT74, PSMA8, TSPAN9, PCGF1, TDP1, SERTM1, ICAM3, VOPP1, STAG1, REM1, HSPA2, C16orf78, PTPRK, DOCK6, ECPAS, DYNLT5, IFT46, H2AZ2, HID1, BCAR3,
RAB40AL, WDTC1, KCTD7, ZNF486, TMEM182, VPS4B, GPR55, FILIP1, LIPG, ZDHHC6, PCSK1, COQ3, HARBI1, ANXA5, RBM6, UNC13A, EPS8L3, BLVRA, FAM53B, ENTPD4, AIPL1, CDO1, GFRA3, AQP11, SLC10A6,
TCAF1, UBL4B, PIN4, AS3MT, SPIC, CNTN4, STK36, PDE4D, COMMD1, BTBD16, ADAM19, CDKN2C, TDP2, GSG1, HSPA13, SNCG, FBLN1, IRF3, DZIP3, EGFR, VPS13C, FCGR2B, LRIF1, SLC6A6, ABRAXAS1,
CGGBP1, KRT36, TCF20, TNS2, IMPG2, NIPA2, NDUFAF2, DMRTC2, UPF3B, ZNF688, TTC19, MEGF9, IFNL1, TACO1, DIO2, B9D1, ZSWIM2, C5orf46, CCDC144A, ZNF689, CIMIP4, GNMT, ZNF322, INKA1, ATP8B1,
GNG4, RHEBL1, ABHD8, GABRE, CNIH3, SLC35E2B, TBC1D28, CRISP2, ANKRD29, CILK1, PATE2, PATL2, PTBP2, HS2ST1, ANKRD65, BSPRY, GPRIN2, CH25H, ATXN3, ZNF222, TAAR5, CMKLR2, ESRRG, LIMD1, IQCH,
TXNDC8, LCA5, MOXD1, CEND1, RABL3, CASKIN2, FUZ, BRWD3, ARHGAP29, AP2A2, INAVA, MPZL2, PGPEP1L, ZNF789, FGF20, NAT2, NPEPL1, OSGEPL1, PLEKHM1, SLC8A1, EIF4H, DOP1B, SNX15, PEMT, KLHL31,
NT5DC3, CLYBL, SOSTDC1, GATD3, ETV3L, THSD7A, RAI1, NFATC4, NDUFA5, CIART, TAS2R3, MYO19, DCUN1D1, METTL22, KXD1, FAM222B, CREB1, KLHDC7A, PRXL2C, TMEM185B, VPS26A, AKR1B15, NECAB1, APOC2, CCNC,
KCND1, QTMAN, DAPK2, TMEM79, ZNF563, ARMC9, CHAT, MAGEA1, POFUT1, PIAS1, FRMD4B, LCE1B, PAWR, CAMKK1, STAT5A, ZNF428, FADS6, C1orf54, STRIP1, SLC35B3, ZNF662, NECTIN2, GPT2, SIX4, ZNF285,
ALG10, NXPH2, ZNF451, CEL, DCDC2, SLAMF7, MAST1, LMBRD2, MBL2, CDC25B, POLR3GL, KHK, DISP1, HRH3, NEU1, CEP15, FAM25A, EHD4, CREB3L3, CPA6, GLRA3, S100A12, ABCB4, FBXO15, PER3,
SLC3A1, PLPPR5, WDR59, SEC14L4, WNT7B, SEMA3A, CXorf66, VCPIP1, SLC5A12, CDH18, TTC9C, CCDC13, ABHD1, EHMT1, FCRLA, PINLYP, KNOP1, MITD1, NCF4, PRG3, DPCD, APAF1, GPR83, ESM1, NFKBIZ,
RP2, RRAGC, C1orf116, TAS2R16, PLK3, CLEC12A, ELOVL3, PORCN, PROX1, PLBD2, ARHGAP30, UBLCP1, KRT84, MTMR12, APOM, ITGA3, TESPA1, MAPK7, SLC2A8, RHPN2, CCDC61, LDHA, DIPK1C, ZZZ3, LIMA1,
UBE2D4, SCGB3A2, COL11A1, LYSET, SLITRK4, MBNL3, ZBED3, KRT35, SLC25A5, YAP1, CCDC22, ZCWPW1, NXPE4, AFAP1L2, PIGV, APH1A, KCNH7, PTHLH, RBP3, GPRC5D, TDG, FGF10, PSENEN, MORN4, PAIP1,
ANOS1, SOFU1, KCNJ10, CST11, EIF4A2, SLC24A1, KHDRBS2, CHRNA9, CIB2, MAMLD1, XYLB, BCO2, NTAN1, ZBTB4, STPG3, PLEKHA3, IRF9, CCDC34, NEUROD6, SV2A, SYDE2, ARMCX6, TARM1, CERT1, PCDHB16,
ZMIZ2, HSD17B14, MICA, KRTAP5-1, RARRES1, SLITRK3, PLEKHA1, OSTF1, FHL1, MAST3, SYTL1, PRR27, PIGY, TBC1D22A, BLTP3B, S100Z, ATP6V1B1, HILPDA, AMPD1, HAO1, TAB3, PTGS1, C3AR1, TEC, C2CD2,
POC5, ZNF606, UBASH3A, RND2, TBC1D26, KRTAP8-1, SAMD4A, CGN, CYP7A1, CXCL3, SLC20A2, RANBP6, PIGC, UNC79, PACRGL, RTN4IP1, DDIT4L, ANGPT2, ABCG8, PTK7, ITGB1BP1, KMT2A, SLC35D3, CDH20
